high myopia-sensorineural deafness syndrome
Homo sapiens, DISEASES (Jensen lab), knowledge channel; confidence from 1 to 5

A syndrome characterized by severe myopia and moderate to profound, bilateral, progressive sensorineural hearing loss that has material basis in homozygous or compound heterozygous mutation in the SLITRK6 gene on chromosome 13q31.1.

Identifier: DOID:0111628
Synonyms: deafness and myopia; deafness and myopia syndrome; DFNMYP
Parent terms: is a autosomal recessive disease; is a sensorineural hearing loss; is a syndrome; is a High Myopia; is a Deafness

Genes annotated directly (1):
- SLITRK6 (SLIT and NTRK like family member 6): confidence 5, MedlinePlus
